# Presynaptic density

Organism: Homo sapiens
Source: Enrichr library Jensen COMPARTMENTS
Set type: proteins located in a subcellular compartment
Resource: http://compartments.jensenlab.org/

Genes (65):
ACE ACTL6A ACTR1B ACTR2 ADGRL3 BSN CADM1 CCL8 CCR1 CIMAP2 CLASP2 COTL1 CPT1B CRP CTBP2 DBN1 DUSP26 EIF6 ELP3 EPS15 ERC1 ERC2 FASTK FXYD1 GRM2
GRM5 GSTM1 GSTT1 HAND2 HSPG2 ITSN1 KRT20 LMNB1 MTHFR MX1 MYL6 NLGN3 NOS3 NRXN1 NUCB1 PFN2 PLEKHB1 PPFIA1 PPFIA3 PRKG1 PTPRF RAB3A RIMS1 RPIA SEM1
SLC18A3 SNAP91 SOD2 SOD3 SPTA1 SYP TAF8 TAGLN2 TENM1 TNFRSF1B TTLL1 TUBGCP2 UCP3 ULK1 UNC13A
